GO0051403 stress activated mapk cascade
Homo sapiens, miEAA, miRWalk GO mature

microRNAs (122):
hsa-let-7a-5p, hsa-let-7b-5p, hsa-let-7c-5p, hsa-let-7e-5p, hsa-let-7f-5p, hsa-miR-1-3p, hsa-miR-100-5p, hsa-miR-101-3p, hsa-miR-103a-3p, hsa-miR-106b-5p, hsa-miR-10a-5p, hsa-miR-122-5p, hsa-miR-1226-3p, hsa-miR-1226-5p, hsa-miR-1229-3p, hsa-miR-124-3p, hsa-miR-125a-5p, hsa-miR-125b-5p, hsa-miR-128-3p, hsa-miR-1287-5p, hsa-miR-1296-5p, hsa-miR-132-3p, hsa-miR-139-5p, hsa-miR-140-3p, hsa-miR-141-3p,
hsa-miR-143-3p, hsa-miR-145-5p, hsa-miR-146a-5p, hsa-miR-146b-5p, hsa-miR-148a-3p, hsa-miR-148b-5p, hsa-miR-149-5p, hsa-miR-155-5p, hsa-miR-15a-5p, hsa-miR-15b-5p, hsa-miR-16-5p, hsa-miR-17-5p, hsa-miR-181a-5p, hsa-miR-181b-5p, hsa-miR-182-5p, hsa-miR-185-5p, hsa-miR-186-5p, hsa-miR-18a-3p, hsa-miR-18a-5p, hsa-miR-192-5p, hsa-miR-193b-3p, hsa-miR-195-5p, hsa-miR-196a-5p, hsa-miR-197-3p, hsa-miR-199a-3p,
hsa-miR-19a-3p, hsa-miR-19b-3p, hsa-miR-200a-3p, hsa-miR-200b-3p, hsa-miR-203a-3p, hsa-miR-20a-5p, hsa-miR-21-5p, hsa-miR-214-3p, hsa-miR-215-5p, hsa-miR-221-3p, hsa-miR-222-3p, hsa-miR-223-3p, hsa-miR-23a-5p, hsa-miR-23b-3p, hsa-miR-24-3p, hsa-miR-25-3p, hsa-miR-26a-5p, hsa-miR-26b-5p, hsa-miR-27a-3p, hsa-miR-27b-3p, hsa-miR-28-5p, hsa-miR-296-3p, hsa-miR-29a-3p, hsa-miR-29b-3p, hsa-miR-29c-3p,
hsa-miR-30a-3p, hsa-miR-30a-5p, hsa-miR-30b-5p, hsa-miR-30c-5p, hsa-miR-30d-5p, hsa-miR-31-5p, hsa-miR-320a-3p, hsa-miR-320b, hsa-miR-324-3p, hsa-miR-324-5p, hsa-miR-328-3p, hsa-miR-330-5p, hsa-miR-331-3p, hsa-miR-335-5p, hsa-miR-33a-5p, hsa-miR-342-3p, hsa-miR-34a-5p, hsa-miR-34b-5p, hsa-miR-361-5p, hsa-miR-374b-5p, hsa-miR-375-3p, hsa-miR-378a-3p, hsa-miR-421, hsa-miR-423-3p, hsa-miR-424-5p,
hsa-miR-425-5p, hsa-miR-483-5p, hsa-miR-484, hsa-miR-497-5p, hsa-miR-503-5p, hsa-miR-590-3p, hsa-miR-615-3p, hsa-miR-663a, hsa-miR-7-5p, hsa-miR-744-5p, hsa-miR-760, hsa-miR-766-3p, hsa-miR-769-3p, hsa-miR-769-5p, hsa-miR-877-5p, hsa-miR-92a-1-5p, hsa-miR-92a-3p, hsa-miR-92b-3p, hsa-miR-93-3p, hsa-miR-93-5p, hsa-miR-98-5p, hsa-miR-99a-5p
